microRNA set: regulation of cellular response to growth factor stimulus (GO:0090287)
Species: Mus musculus
Database: miEAA, GO Annotations indirect mature

microRNAs (17):
mmu-miR-669m-5p, mmu-miR-466k, mmu-miR-3065-5p, mmu-miR-466f, mmu-miR-466j, mmu-miR-466d-5p, mmu-let-7b-5p, mmu-miR-466m-5p, mmu-miR-466n-5p, mmu-miR-210-3p, mmu-miR-17-5p, mmu-miR-31-5p, mmu-miR-466l-5p, mmu-miR-466h-5p, mmu-miR-466i-5p, mmu-miR-340-5p, mmu-miR-136-5p
